# negative regulation of iron ion transmembrane transporter activity (GO:1904255)

Organism: Mus musculus
Source: miEAA, GO Annotations indirect mature

microRNAs (1):
- mmu-miR-122-5p
